Organism: Drosophila melanogaster
Source: FlyBase gene groups

Sec61 translocon - testis-specific variant (SEC61T-T) (3):
CG13426, Sec61alpha, Sec61beta

Sec61 translocon - sec61gamma variant (SEC61T-G2) (3):
Sec61alpha, Sec61gamma, Sec61beta

Sec62/sec63 complex (SEC62-63) (2):
- Sec63 (Secretory 63)
- Trp1 (Translocation protein 1)

Sec61 translocon - cg8860 variant (SEC61T-CG8860) (3):
CG8860, Sec61alpha, Sec61beta

Gene group: Endoplasmic reticulum sec translocon complex subunits (SEC-T)
Identifier: FBgg0001921
Parent terms: subgroup of General secretory pathway family (SEC-PF)
Child terms with annotated genes: Sec61 translocon - testis-specific variant (SEC61T-T) (3); Sec61 translocon - sec61gamma variant (SEC61T-G2) (3); Sec62/sec63 complex (SEC62-63) (2); Sec61 translocon - cg8860 variant (SEC61T-CG8860) (3)
